Cell type: Ciliated cells, Lung
Species: Homo sapiens
Database: singleCellBase
Papers: Proliferating SPP1/MERTK-expressing macrophages in idiopathic pulmonary fibrosis | Single-cell analysis reveals fibroblast heterogeneity and myofibroblasts in systemic sclerosis-associated interstitial lung disease | scRNA-seq assessment of the Human lung, spleen, and esophagus tissue stability after cold preservation | Host-Viral Infection Maps Reveal Signatures of Severe COVID-19 Patients | Single-cell analysis reveals bronchoalveolar epithelial dysfunction in COVID-19 patients
Tissue: Lung

Markers, PMID 31221805 (2):
- TPPP3 (tubulin polymerization promoting protein family member 3)
- FOXJ1 (forkhead box J1)

Markers, PMID 31405848 (1):
FOXJ1

Markers, PMID 31892341 (3):
- CIMAP3 (ciliary microtubule associated protein 3)
- EPCAM (epithelial cell adhesion molecule)
- FOXJ1 (forkhead box J1)

Markers, PMID 32479746 (1):
- FOXJ1 (forkhead box J1)

Markers, PMID 32671793 (13):
ATP12A, CENPM, CFAP95, ERICH3, FGF14, MS4A8, POMT2, RGS22, RRAD, SLC7A2, SYT5, TPPP3, VSTM2L

Markers, PMID 32692579 (1):
XK

Markers, PMID 32692579 (1):
XK

Markers, PMID 33144684 (2):
CAPS, FOXJ1

Markers, PMID 33259798 (1):
DNAAF3
